saccharopine dehydrogenase (NAD+, L-glutamate-forming) activity
Arabidopsis thaliana, Gene Ontology annotations

Catalysis of the reaction: L-saccharopine + H2O + NAD+ = L-glutamate + allysine + H+ + NADH.

Identifier: GO:0047131
Parent terms: is a saccharopine dehydrogenase activity
Aspect: molecular function
Evidence codes: IEA electronic annotation

Genes annotated directly (1):
- AT4G33150 (lysine-ketoglutarate reductase/saccharopine dehydrogenase bifunctional enzyme): enables, IEA
